GO term: transketolase activity
Species: Gallus gallus
Database: Gene Ontology annotations
Description: Catalysis of the reversible transfer of a 2-carbon ketol group (CH2OH-CO-) from a ketose phosphate donor to an aldose phosphate acceptor.
Identifier: GO:0004802
Parent terms: is a transketolase or transaldolase activity
Aspect: molecular function
Evidence codes: IBA biological aspect of ancestor; IEA electronic annotation

Genes annotated directly (1):
- TKT (transketolase): enables, IEA; IBA
